Organism: Mus musculus
Source: singleCellBase
Tissue: Kidney

Markers, PMID 31689386 (1):
- Atp6v1g3 (ATPase, H+ transporting, lysosomal V1 subunit G3)

Markers, PMID 33197428 (1):
Atp6v1g3

Cell type: Intercalated cells, Kidney
Papers: Single-Cell Profiling Reveals Sex, Lineage, and Regional Diversity in the Mouse Kidney | Molecular detection of maturation stages in the developing kidney
